glycoprotein transport
Macaca mulatta, Gene Ontology annotations

The directed movement of a glycoprotein, a protein that contains covalently bound glycose (i.e. monosaccharide) residues, into, out of or within a cell, or between cells, by means of some agent such as a transporter or pore.

Identifier: GO:0034436
Parent terms: is a protein transport; is a carbohydrate derivative transport
Aspect: biological process
Evidence codes: IEA electronic annotation

Genes annotated directly (2):
- ABCG1 (ATP binding cassette subfamily G member 1): involved in, IEA
- VLDLR (very low density lipoprotein receptor): involved in, IEA
